Organism: Rattus norvegicus
Source: Rat Genome Database disease ontology annotations
Evidence codes: ISO sequence orthology; ISS sequence or structural similarity

Genes annotated directly (11):
- Fancc: ISO from ClinVar PMID:25741868
- Slx4 (SLX4 structure-specific endonuclease subunit): ISO from ClinVar PMID:21240277
- Zfp469 (zinc finger protein 469): ISO from ClinVar PMID:25168418
- Fancm: ISO from ClinVar PMID:25741868
- Fancg: ISO from ClinVar PMID:25741868
- Brca1 (BRCA1, DNA repair associated): ISO from ClinVar PMID:24569164
- Fanca: ISO from OMIM; ISO from ClinVar PMID:08896563; ISS from MouseDO
- Fanci: ISO from ClinVar PMID:25741868
- Vrk2 (VRK serine/threonine kinase 2): ISO from ClinVar PMID:19405097
- Fancl: ISO from ClinVar PMID:17576681
- Fancd2: ISO from ClinVar PMID:25168418

Disease: Fanconi anemia complementation group A
A Fanconi anemia that has material basis in homozygous or compound heterozygous mutation in the FANCA gene on chromosome 16q24.
Identifier: DOID:0111095
Synonyms: FANCA; FANCA-RELATED CONDITION; FANCONI ANEMIA, GROUP A
Parent terms: is a autosomal recessive disease; is a Fanconi anemia
